Term: endocrine gland cancer
Species: Homo sapiens
Database: DISEASES (Jensen lab), knowledge channel; confidence from 1 to 5
Description: An organ system cancer located in endocrine system that is characterized by uncontrolled cellular proliferation of the hormone producing glands of the endocrine system.
Identifier: DOID:170
Synonyms: cancer of endocrine gland; cancer of the endocrine gland; malignant endocrine neoplasm; malignant endocrine tumor; malignant neoplasm of endocrine gland; malignant tumour of endocrine gland
Parent terms: is a organ system cancer; is a Endocrine Gland Neoplasms
Child terms with annotated genes: neuroendocrine tumor (6); thyroid cancer (6); ovarian cancer (19); Parathyroid Cancer (1)

Genes annotated directly (1):
- CDC73 (cell division cycle 73): confidence 5, MedlinePlus

Genes annotated directly: confidence 4, AmyCo (6):
APOA4, CHGB, CALCA, CALCB, APCS, APOE

Further genes annotated to more specific terms (19):
- AKT1 (AKT serine/threonine kinase 1)
- BARD1 (BRCA1 associated RING domain 1)
- BRCA1 (BRCA1 DNA repair associated)
- BRCA2 (BRCA2 DNA repair associated)
- BRIP1 (BRCA1 interacting DNA helicase 1)
- CDH1 (cadherin 1)
- CHEK2 (checkpoint kinase 2)
- CTNNB1 (catenin beta 1)
- MRE11 (MRE11 double strand break repair nuclease)
- NBN (nibrin)
- OPCML (opioid binding protein/cell adhesion molecule like)
- PALB2 (partner and localizer of BRCA2)
- PIK3CA (phosphatidylinositol-4,5-bisphosphate 3-kinase catalytic subunit alpha)
- PRKN (parkin RBR E3 ubiquitin protein ligase)
- RAD50 (RAD50 double strand break repair protein)
- RAD51C (RAD51 paralog C)
- RAD51D (RAD51 paralog D)
- STK11 (serine/threonine kinase 11)
- TP53 (tumor protein p53)
